L-kynurenine:glyoxylate transaminase activity
Rattus norvegicus, Gene Ontology annotations

Catalysis of the reaction: L-kynurenine + glyoxylate = 4-(2-aminophenyl)-2,4-dioxobutanoate + glycine.

Identifier: GO:0047315
Synonyms: kynurenine-glyoxylate aminotransferase activity; kynurenine-glyoxylate transaminase activity
Parent terms: is a transaminase activity
Aspect: molecular function
Evidence codes: IDA direct assay; IEA electronic annotation; ISO sequence orthology; ISS sequence or structural similarity

Genes annotated directly (2):
- Aadat (aminoadipate aminotransferase): enables, IDA PMID:7493966; IEA; ISS; ISO
- Kyat3 (kynurenine aminotransferase 3): enables, IEA; ISS; ISO
